microRNA: hsa-miR-106b-5p (part 1 of 3)
Species: Homo sapiens
Database: DIANA-TarBase v9

Targets supported by CLASH (5):
HMMR, KANK2, MMADHC, SLC52A3, UQCRQ

Targets supported by CLASH, Chimeric fragments (1):
- RPS11 (ribosomal protein S11)

Targets supported by CLASH, Chimeric fragments, HITS-CLIP, PAR-CLIP (1):
- RBM12B (RNA binding motif protein 12B)

Targets supported by CLASH, HITS-CLIP (2):
- DDX23 (DEAD-box helicase 23)
- MTHFD1 (methylenetetrahydrofolate dehydrogenase, cyclohydrolase and formyltetrahydrofolate synthetase 1)

Targets supported by CLASH, HITS-CLIP, Microarrays, PAR-CLIP (1):
ANKFY1

Targets supported by CLASH, HITS-CLIP, Microarrays, PAR-CLIP, qCLASH (1):
- C9orf40 (chromosome 9 open reading frame 40)

Targets supported by CLASH, HITS-CLIP, PAR-CLIP (8):
MAT2A EEF1A1 MYL6 FAM222B ACIN1 NPLOC4 CNOT6 TRIP12

Targets supported by CLASH, HITS-CLIP, PAR-CLIP, qCLASH (5):
- EREG (epiregulin)
- DCBLD2 (discoidin, CUB and LCCL domain containing 2)
- UQCRFS1 (ubiquinol-cytochrome c reductase, Rieske iron-sulfur polypeptide 1)
- FBXO22 (F-box protein 22)
- C6orf120 (chromosome 6 open reading frame 120)

Targets supported by CLASH, PAR-CLIP (1):
RPL7

Targets supported by Chimeric fragments (2):
HIGD1A YRDC

Targets supported by Chimeric fragments, HITS-CLIP (12):
CCT4, KBTBD2, LIPA, LRIF1, MMGT1, NIPA1, NMI, NMT1, SMAD4, VCPIP1, ZNF703, ZSWIM6

Targets supported by Chimeric fragments, HITS-CLIP, Luciferase Reporter Assay, Microarrays, PAR-CLIP (1):
E2F1

Targets supported by Chimeric fragments, HITS-CLIP, Luciferase Reporter Assay, PAR-CLIP, qCLASH (1):
CCND1

Targets supported by Chimeric fragments, HITS-CLIP, Microarrays, PAR-CLIP (1):
- AKAP11 (A-kinase anchoring protein 11)

Targets supported by Chimeric fragments, HITS-CLIP, Microarrays, PAR-CLIP, qCLASH (3):
- KIF23 (kinesin family member 23)
- MTF1 (metal regulatory transcription factor 1)
- PFKP (phosphofructokinase, platelet)

Targets supported by Chimeric fragments, HITS-CLIP, PAR-CLIP (74):
- SLC30A7 (solute carrier family 30 member 7)
- FBXL5 (F-box and leucine rich repeat protein 5)
- KCTD10 (potassium channel tetramerization domain containing 10)
- RAB12 (RAB12, member RAS oncogene family)
- SFMBT1 (Scm like with four mbt domains 1)
- CMTM6 (CKLF like MARVEL transmembrane domain containing 6)
- TMEM167A (transmembrane protein 167A)
- NKIRAS1 (NFKB inhibitor interacting Ras like 1)
- ULK1 (unc-51 like autophagy activating kinase 1)
- TOB2 (transducer of ERBB2, 2)
- TBC1D2B (TBC1 domain family member 2B)
- ZNF367 (zinc finger protein 367)
- PDRG1 (p53 and DNA damage regulated 1)
- SMCR8 (SMCR8-C9orf72 complex subunit)
- UBTD2 (ubiquitin domain containing 2)
- PPIL4 (peptidylprolyl isomerase like 4)
- BCOR (BCL6 corepressor)
- SMIM15 (small integral membrane protein 15)
- EPRS1 (glutamyl-prolyl-tRNA synthetase 1)
- FAM117B (family with sequence similarity 117 member B)
- SH3GLB1 (SH3 domain containing GRB2 like, endophilin B1)
- TMEM127 (transmembrane protein 127)
- AP2B1 (adaptor related protein complex 2 subunit beta 1)
- POLQ (DNA polymerase theta)
- AKAP10 (A-kinase anchoring protein 10)
- LDLR (low density lipoprotein receptor)
- FUBP1 (far upstream element binding protein 1)
- PTGR3 (prostaglandin reductase 3)
- SCD (stearoyl-CoA desaturase)
- ALDH3A2 (aldehyde dehydrogenase 3 family member A2)
- ATXN1L (ataxin 1 like)
- KRT10 (keratin 10)
- ZCCHC4 (zinc finger CCHC-type containing 4)
- TOR1A (torsin family 1 member A)
- CERS2 (ceramide synthase 2)
- PNISR (PNN interacting serine and arginine rich protein)
- FOXK2 (forkhead box K2)
- MAPK1 (mitogen-activated protein kinase 1)
- SLC16A10 (solute carrier family 16 member 10)
- B2M (beta-2-microglobulin)
- CNEP1R1 (CTD nuclear envelope phosphatase 1 regulatory subunit 1)
- ZFHX4 (zinc finger homeobox 4)
- ZNF2 (zinc finger protein 2)
- STYX (serine/threonine/tyrosine interacting protein)
- CCNB1 (cyclin B1)
- ATXN3 (ataxin 3)
- ZNF780A (zinc finger protein 780A)
- SEPTIN2 (septin 2)
- CBX5 (chromobox 5)
- ANKRD52 (ankyrin repeat domain 52)
- CBX3 (chromobox 3)
- RUBCN (rubicon autophagy regulator)
- SERP1 (stress associated endoplasmic reticulum protein 1)
- FOXC1 (forkhead box C1)
- TMEM138 (transmembrane protein 138)
- CEP120 (centrosomal protein 120)
- CDC50A (cell division cycle 50 P4-ATPase accessory subunit A)
- RBBP7 (RB binding protein 7, chromatin remodeling factor)
- ZBTB18 (zinc finger and BTB domain containing 18)
- CNOT1 (CCR4-NOT transcription complex subunit 1)
- ACTR2 (actin related protein 2)
- HSP90B1 (heat shock protein 90 beta family member 1)
- CNST (consortin, connexin sorting protein)
- USF2 (upstream transcription factor 2, c-fos interacting)
- SMARCA5 (SNF2 related chromatin remodeling ATPase 5)
- CCAR1 (cell division cycle and apoptosis regulator 1)
- ETNK1 (ethanolamine kinase 1)
- ZBTB8A (zinc finger and BTB domain containing 8A)
- TMEM168 (transmembrane protein 168)
- TUBGCP3 (tubulin gamma complex component 3)
- PHIP (PHIP subunit of CUL4-Ring ligase complex)
- NDRG1 (N-myc downstream regulated 1)
- ITCH (itchy E3 ubiquitin protein ligase)
- G3BP1 (G3BP stress granule assembly factor 1)

Targets supported by Chimeric fragments, HITS-CLIP, PAR-CLIP, qCLASH (18):
ARL5B CLPTM1 CSNK1A1 KPNA4 MIDN MINK1 MYLIP PABPC4 PHAF1 RAB22A REEP3 SESN2 SLC4A1AP TGFBR2 TNKS2 TXNIP UGCG USP22

Targets supported by Chimeric fragments, Microarrays, PAR-CLIP (1):
KPNA2

Targets supported by Chimeric fragments, PAR-CLIP (12):
- ABHD5 (abhydrolase domain containing 5, lysophosphatidic acid acyltransferase)
- CMPK1 (cytidine/uridine monophosphate kinase 1)
- CRK (CRK proto-oncogene, adaptor protein)
- EXTL2 (exostosin like glycosyltransferase 2)
- FBXL3 (F-box and leucine rich repeat protein 3)
- MOB3B (MOB kinase activator 3B)
- NAPG (NSF attachment protein gamma)
- PFN1 (profilin 1)
- PLK1 (polo like kinase 1)
- SCAMP5 (secretory carrier membrane protein 5)
- TMEM123 (transmembrane protein 123)
- UBXN2A (UBX domain protein 2A)

Targets supported by Chimeric fragments, qCLASH (1):
MT-ND4L

Targets supported by HITS-CLIP (3521):
ITM2B, LAMP2, PTGES3L-AARSD1, PRP4K, SEC24C, ACAT2, CD82, KCNQ2, ASB13, TOX4, NETO1, POU3F2, FLRT3, PKHD1L1, KDM5D, SMARCA1, SCN2B, HDAC9, KCNJ8, GATC, FABP7, ANKMY2, SAAL1, IGSF5, SGCB,
ENSG00000260007, ILKAP, USP33, ABCC9, ZNF570, ZNF234, DGKE, PCDHA10, LY75-CD302, KCNA3, ENSG00000290315, ZNF277, HSPA12A, EPHB1, LRRC4, TBCB, JPH2, PJA2, COPB1, FKBP3, PLEKHA2, ZC3H8, PCDHA12, HLA-E, ITFG2,
MB21D2, DNAJC1, CDC16, KBTBD11-OT1, DLC1, SYTL5, PPDPF, BCL6, PPP1R9A, ZNF585B, CCDC117, NT5DC3, C3orf80, PTP4A1, BIRC3, DBI, PIBF1, C1S, H2AJ, CAVIN2, B4GAT1, ENSG00000258465, LRIG3, MRPL17, ARPC1A,
USP7, GALNT4, SLC15A2, SCFD1, TUBB6, CNKSR1, ANK2, OIP5, MMP17, RTN4RL1, BACE1, TRPC3, GRIA2, TENM2, MYO18A, ARK2C, MRPL40, ENSG00000285635, ZBED3, KCNK1, FAM120C, ZC3H6, VPS16, PAG1, DTWD2,
ELP2, KLC4, KDM4A, SHLD2, GABRG3, UNC93B1, GMPR2, FZD10, P4HA1, OPA1, SCHIP1, BORCS5, GATAD1, C2CD4A, ZNF562, SLC6A15, PATJ, WDR17, ZNF41, ZC3H7A, AP3S2, ARRDC4, PNMA2, ORAI3, LRP1B,
SUMO1, ZBTB48, CIITA, FOXO3B, GPX3, SBF2, NONO, MEIS2, MAP2K4, PDE4C, LRRTM2, ENSG00000272647, NRGN, ENSG00000283228, TMEM268, MRPL2, SLC27A2, PARVA, NDRG3, CHEK2, FRRS1L, PAF1, MTBP, STK38L, FHL1,
TRIB2, GALC, MTOR, ENSG00000287694, APOLD1, KRABD2, FBXO25, PRR15, TMOD2, NMNAT2, MCPH1, KALRN, BBS1, LSM7, CLVS2, NDUFAF5, ADGRL4, ESRP2, SOX9, ATP8A2, ANAPC7, ANKS1B, CSTF2, EXOC6, MRPS30,
RBM41, SLC25A16, DIRAS2, ENSG00000284946, ARID3B, HECTD3, SDR42E1, ORMDL1, HSD17B11, FHL2, EFNB2, DNAJC11, AKAP6, RAD51AP1, TNFRSF11A, HNRNPA1, NR6A1, RCN2, BCR, RAVER1, ALKBH8, RNASE4, FLRT2, ZNF430, DXO,
QRICH1, LIMCH1, ARRDC1, FRAS1, CHL1, PCDHGC4, SLC7A8, TBCCD1, HINFP, JOSD1, OSBPL10, POLH, PCLO, HNRNPH3, FAM234B, LPXN, MEX3B, SLC6A7, KDM2B, MYH11, SLC46A1, ENSG00000249141, ID3, HEATR5B, FBXW4,
COPS8, SLC8A1, SMG6, NR4A3, SAP18, TLL1, CTSD, TMOD1, TPP2, TBC1D23, ZDHHC18, GPR26, SERTAD1, LDAH, TAPT1, TNC, DYRK4, KCTD6, ABCA2, LONRF2, NDUFA8, PRICKLE3, MTMR6, TKFC, PRORP,
FBLN7, TTBK2, CYP7B1, SYF2, ARHGAP11A-SCG5, VPS4B, STUB1, ENSG00000284776, CACNB1, GHITM, CDK11B, ZNF775, EML6, TK2, SPRY1, BBS2, HNRNPAB, CACNA1B, ENSG00000289758, SLC18B1, ATP1B3, TMEFF1, DNAJC14, TACC3, MTMR12,
C16orf89, LRRC4B, ENSG00000265118, CCNA1, OLFML2A, GPHRA, NBEA, HLF, NAP1L3, ZNF18, CRP, HIBADH, INPP5D, BHLHE41, JAG1, MFSD11, TTLL5, SIX4, YPEL1, MRPS12, FCHSD2, OSTC, SHC4, NTRK3, RELA,
GOLM1, STK39, ZBTB16, PIN1, CHIC2, ALDH1L2, RIC3, HADH, IFT46, RNF19B, ST6GALNAC3, SMOC2, GAD1, POLE2, ALX4, PPM1H, FBP1, PGAM2, LNPK, NRF1, LTBP1, MUL1, EPHX4, NOP56, RXYLT1,
SYTL2, SLC44A3, INTS10, OSBPL1A, TRIM63, GPR155, PUS1, PIK3AP1, IK, COL13A1, MAP7D1, ABHD18, ACTR1B, NME9, NDUFB6, SH3D19, ARMC10, TAF13, TP53I3, ACVR1C, PCDHB10, PABPC1L2B, CUX2, ELOVL2, ME3,
KCTD8, CNTN1, GALNT16, MYBL1, H3C1, AP2A1, PABIR1, SEC61B, ATXN10, APOBEC3B, SLCO1A2, GTF2E2, ENSG00000287908, CAMK2B, KDM3B, HTT, SNX4, TRIM68, POLR3C, ATRNL1, GOLT1A, CRACDL, SLC4A10, AGAP2, HAS2,
SERPINE1, TRPC1, BRINP3, ENSG00000255835, SSB, DAAM2, GGCX, ASXL3, RFLNB, PLPPR1, ENSG00000271741, ENSG00000269242, DMTF1, QTMAN, CUZD1, DUSP16, NMNAT1, ZFP82, TRIM9, ORC5, BLMH, SLCO3A1, GRB7, SH3BP4, GLI3,
TATDN1, PDGFA, UACA, TSLIG3B, KIAA1958, UAP1, ENSG00000261611, RAPGEF5, DENND2C, LAMB1, BZW2, WFS1, PCDHGA9, ANKRD36C, ABLIM3, RASGRF1, TMEM201, ME1, TMEM196, CHM, LCA5, GRAMD1B, STX7, NUDT2, P2RX5-TAX1BP3,
SEZ6L2, DECR2, CDH12, GPR22, FAM76B, SH3BP2, CRELD1, GPC5, ANGPTL1, TMEM150C, MAPK10, PLEKHM3, CPED1, SHC3, VPS53, ENSG00000288725, DOC2B, AURKA, XPOT, DLG1, CD68, DOCK8, MAFB, DUSP7, SLC35A3,
CFAP44, CYP27C1, SMKR1, SENP3, ENSG00000284431, COL15A1, ACOX1, MROH7-TTC4, ABCG2, CFDP1, MPC2, GUF1, RAP1GAP2, POMT1, MMRN1, ZNF658, BEX5, UVRAG, FOXL2, KIF21B, INCENP, CD99L2, TMEM8B, CABIN1, PARD3B,
IPPK, SCAPER, UBE2QL1, ATP5F1D, MMP15, ZNF711, MTMR7, CWC15, USP4, PDGFC, EXOSC9, LGALS3BP, PLEKHA5, RIOK3, ABCB6, TSPAN7, PRKG1, PTPRC, CYB5A, PAK1IP1, TTYH2, GPR88, EXTL3, MINAR1, SERPING1,
TMEM60, NRXN1, RBM14-RBM4, CHD1L, FNDC7, PYCARD, ILDR2, LIN7A, LRRC47, ENSG00000288564, CIPC, UTY, KLF15, DHRS7B, ENSG00000289720, ALDH1L1, CHGA, OAZ3, KIT, HEATR3, BAIAP3, SPOCK1, MIS18A, BLOC1S5, ITGB3,
WDR55, LAGE3, KCNC3, C8orf76, CEP128, PDCD11, TECPR2, NKAPD1, GFOD1, RANBP3L, TMLHE, CARMIL1, ADGRL3, EFEMP1, DCTN2, ORMDL2, CTNNA3, SPRYD3, AEBP1, COPG2, CAMK1D, C11orf87, MAGI2, HNRNPUL2, FST,
ARNT2, OSTF1, DCAF13, NTM, ANO10, TBR1, GNB4, NAV1, MTX2, RET, EIF2AK3, VWA5A, ENSG00000203546, CERT1, G6PC2, ALDH1B1, ENSG00000266086, RAB40C, BSN, USP15, ENSG00000256500, TRAPPC5, BEND6, ENSG00000124593, UNC13C,
WSB1, PSD2, IL1A, EIF3B, ENSG00000144785, CSPP1, ITPR2, CDH10, PEX11B, DOT1L, LIX1L, PCDHA4, PAQR6, ABAT, AKAP7, PGBD5, CD2, CCP110, PPFIA3, USP24, ATXN2, GABRA3, TMEM38B, ERI3, PPIL3,
NKX2-2, SLC22A17, DCHS1, ANKRD27, HSD17B12, ALPL, TIFA, CXCL12, HACL1, FGG, NIPA2, SMC2, SHQ1, SH3GL3, SESTD1, PIGBOS1, BPGM, PLA2R1, ID2, ALCAM, NIM1K, MCTP1, NTN4, HMGN2, DPAGT1,
TNFSF15, PDGFRB, PEDS1, HADHB, PCDH9, ABCA10, ADCY2, DCN, TSPAN11, RALGAPA2, TBX2, ZFP91-CNTF, OSM, ZNF14, FGD6, NT5M, CPNE2, NCR3LG1, PXDN, SCN8A, MMP3, FPR1, ZFAND3, THSD7A, CD14,
TRIM6, DDN, GTF2H1, PYGO1, SAP30, HNRNPLL, EBF3, RNF121, PSMD11, SLC2A4, ZNF17, NAA25, STX16-NPEPL1, MAB21L1, SLC16A12, ENSG00000264813, ERLIN1, MYZAP, ALAD, PMP22, DCUN1D1, MAG, DOCK2, CHTOP, IGFBP5,
GPRASP1, PDZRN3, CYP1A1, RAP2A, DKK3, RNF182, CCDC92, CENPK, FERMT2, SETD1A, CDC14B, LRRK2, MOCOS, GALNT10, TDP2, GLOD4, PRKG2, RPL5, LEF1, SYNE3, ARHGEF25, CHP1, ADGRV1, PROC, LRRC49,
SPAG16, RAP1GDS1, PCDH11Y, ZFHX2, SRSF3, CA11, FCRLB, TF, ADHFE1, CDKAL1, ESCO2, RSPO3, VWA8, VPS8, HEG1, IFIT2, DVL1, ANO3, RDM1, RAB3IP, KIF20B, ADAM22, RASL11A, XKR4, CDO1,
ADAM28, RHEBL1, INTS7, PCDHGC3, ZFAND2B, TAL1, BCAT2, TMEM178A, CEP83, ZRANB3, H2AC16, GTF3A, TTC39C, PNPT1, ECE2, VPS29, BDP1, RBFOX1, RCC1L, ENSG00000256206, CELF4, ANKRD34A, KLHL32, H4C16, NHERF1,
TXNDC15, INO80B-WBP1, DHX30, GGA2, FZD4, GLT1D1, ACKR3, DPP6, LTA4H, WRAP73, LRATD2, FAM13C, LUC7L3, GPSM1, CTTN, ATG7, AKR1C4, UBOX5, PRKCE, IAH1, SLC35F6, ARL2, ORC2, ANXA1, GART,
TMEM154, NT5E, HTR2A, MED29, FOCAD, PARP8, ADAMTSL1, RNFT1, DCLRE1A, ENSG00000257390, PCED1A, WRAP53, SACK1G, EXOSC6, NARS2, BRCA2, ARMCX1, FAXDC2, ARX, MTURN, ENSG00000111780, SDHB, FLT1, HNRNPM, SF3A1,
CHST1, ENSG00000267748, MIA3, CPNE1, WASHC2A, CFAP61, RAI14, RIOX1, DPP10, PIK3R2, CACNA2D3, HPCA, SEMA3G, LLPH, FOXA2, INTS13, SART1, WDR31, IGFBP7, IFT80, NICN1, LINGO3, TMC7, RAD23A, JAKMIP3,
FAM78B, DNAJB2, HDAC11, TSPAN8, RIGI, NELL2, INTS5, DERPC, ZNF655, CACNG8, DPYSL5, DOK6, KCNS2, DEPTOR, ZNRF3, PARD3, BACE2, PPP1R11, PSMA5, VAPA, VDR, GPN1, CHD6, RBKS, CTXN1,
ENSG00000289027, ADGRG1, GPR27, PTPRG, PCYT1B, RASGRP1, LCMT2, ADAMTS12, COMMD2, PIAS4, ELMOD1, FIG4, DDX10, NOM1, TUBG1, RNF14, ENTREP2, PPARG, FBL, FAR1, DOP1B, DRD1, CAB39L, PTGES, THRB,
MFAP4, ZNF385D, WDFY2, SYDE2, MTFR1L, PRSS16, TNS1, ENSG00000261147, PIK3CB, ISY1, OXCT1, AMER3, WIF1, SH3RF3, SYT5, RBFOX3, MRS2, KIRREL3, DNAJC18, KLHL4, VWA2, ANKRD63, TMEM87B, CAPS2, RASEF,
ASTN2, ZNF226, KLHL5, PLXDC2, EIF2AK1, FREM2, EHMT1, IFNLR1, BROX, USP5, UNC13A, DORIP1, MS4A7, ASB18, PCSK2, MPDZ, FARS2, DDIT3, TIMP1, HIP1R, ENKUR, ADRB2, DOK4, HRK, SPCS2,
DYNC2I2, PSMD5, RAD54L, KCNC1, SENP2, WBP2, SLX4IP, DZIP3, MAP10, TXNDC17, PRMT9, CEP152, WARS1, PRX, HELQ, PGK2, HSPBAP1, PABPC3, SCUBE2, MON2, CYFIP1, PTPRT, KCNA1, LRRC28, VPS13A,
TOGARAM1, CCNB2, MORF4L2, TMX2-CTNND1, WDR7, ZNF319, PTPRE, ZNF875, VTI1A, IDE, SUSD1, SRGN, AGTPBP1, PLPPR4, NR1H2, FGFR2, SP9, CLPP, ELF3, FAM174A, DAP3, PSMD1, TAFA1, ANAPC11, SRBD1,
TSPAN2, MVP, CCN5, KCNH7, PPP2R2B, COPS6, ENSG00000273025, TRIL, CYP4X1, SARNP, SPECC1, ARMCX5-GPRASP2, ERG, GEMIN5, SNX29, USP38, WDR20, PLEKHA6, CEP20, CRTAC1, APEH, CNTNAP4, TCP11L1, TMEM14C, SLC38A11,
NRARP, ZNF468, TMEM256, RGPD5, ATG12, DHX37, PRRX1, ENSG00000258539, HOMER1, LHX2, ZDHHC14, KLHL18, TIMM23, CTNND2, ZSWIM3, ROBO1, TOP3A, RNASET2, GNA14, TDRD3, PCNX2, APOB, SENP3-EIF4A1, CIZ1, MTO1,
ARPC4-TTLL3, MAP4, FAM131B, CYBA, ZNF559-ZNF177, INTS4, SNX7, IKBKE, SCP2, LPIN3, MCOLN2, ST13, SLC6A6, CAMSAP1, PLEKHA7, FAP, DLGAP4, LIMS1, MTM1, GNAI1, DDX28, GPR135, DDR2, IRF5, LMO4,
PRIM1, RPL32, GAP43, SLC6A14, RAB3C, PROX1, TIMM50, STIP1, BRIP1, PCGF5, ETHE1, ADAM32, PDE3A, SCIN, VARS1, MLC1, HCAR1, CTSZ, ICE2, FRMD5, PIR, CUL2, TNNT3, POC1A, ENSG00000256349,
CST3, THYN1, GPR21, TUBG2, OTUB2, CELF5, ENOSF1, PORCN, ENSG00000283321, ZNF506, MTIF2, CAPN3, ELOVL4, RRAGC, FBXO9, ACVR1, PDHA1, DLGAP1, COQ5, RIMKLA, COX11, PPFIA1, ASB9, RCAN3, ST18,
SERPINI1, FAT3, ENSG00000284554, BANF1, CPSF2, MID2, SYNGR2, IDH2, TOM1L1, CPSF4, ATPSCKMT, ADAM23, ERCC6L2, AMER2, BMP6, TRMT6, ZNF770, RRP8, SORCS2, DPYD, CNNM3, CHST14, TTYH1, SYTL1, AHRR,
PCDHA3, GOLM2, ENSG00000289697, CALB2, CTPS2, IGDCC3, ABCB1, INPPL1, IL5RA, C4A, EARS2, HHATL, ACLY, SHANK1, TAF1B, ACE, METTL8, TRMT11, TM6SF1, CYP4V2, GK5, TMEM35A, IGHMBP2, ADRB3, UBE2V1,
EPB41L3, HMGXB3, HES5, LRFN5, ARPC4, CD24, LRRC36, CPAP, CARNS1, SLC45A1, SERTAD3, ENSG00000272617, RARB, CDADC1, CWC22, PHYHD1, RPE, PJA1, GTF3C1, FMN2, NLRP1, ENSG00000251537, DGKG, WWC2, CTPS1,
DYNC1I2, FMN1, TLR4, CLGN, CDH6, G6PC3, PEX19, BTK, PPP4R4, PHAX, PAXIP1, DMXL2, ENSG00000255508, NEURL1, RPGRIP1L, LMLN, CDCA7L, FGA, ZFY, PSMC6, TBC1D22B, PCDHAC2, CEP76, EFCAB7, PNMA8A,
C1QB, THBD, BPHL, FGD1, MARVELD3, PRR16, LGR5, CANT1, NSF, TENM4, ARSD, CSF3, NEK11, THOC7, TRAPPC13, CLK2, TRAP1, LEMD3, HACD2, CCDC3, TNFSF10, ENSG00000266302, KLHL13, CCDC127, TRPC4AP,
CLEC16A, SERINC2, CEP78, ALDH5A1, YIPF3, AP5S1, TSPYL5, NEXN, APBB3, PSMC1, GPC6, APLN, SEZ6L, BOD1, TCTA, STX10, ZEB2, ZNF786, INPP4B, SENP1, NRCAM, MPPED1, NELFE, COX18, MCM3AP,
DNAH11, CHD8, ZNF497, ENSG00000284461, LIG4, BLVRA, SLC7A7, PTGER3, SPRY2, ADAMTS5, POLR3E, ENSG00000285901, BCL2L1, DHRS7, TTC8, NRDE2, SHROOM4, RUSC2, SLITRK4, SEMA4G, PLEKHH1, IL13RA1, SYT13, ENSG00000285330, TYW1,
SCN3B, AGAP5, BLACAT1, ENSG00000173867, MAEA, TMEM107, RFX5, RPL10A, WDR73, ZNF324, DNAH6, PGD, TMEM128, SLC22A5, ZC3H12A, DDX52, FAM133A, FGF1, ATL1, PCDHGA11, POFUT2, LIX1, NFKBIZ, PTN, ACBD6,
TBCK, THAP10, PLCE1, RHOBTB2, PPP3CB, CCDC66, CNFN, PPHLN1, POU5F2, UBA1, PXMP2, SEC24A, TSNAX, SLC19A3, PHYHIPL, ZNF879, LRRC55, GPRC5C, EPCAM, SLC6A1, BAIAP2, HSD17B2, ENSG00000269590, RPS10-NUDT3, THAP2,
DNAAF5, ATP8B4, SORCS3, CDKN1C, PRRT2, FAM107A, CLCN5, STK26, TTBK1, WDR11, BLZF1, PSIP1, NDST2, ARFIP2, RNF146, EIF4A1, PIGR, ZNF486, ESRRG, FERMT1, SH3GL2, MPI, GALNT6, RNF141, PALS2,
HOMEZ, RRP1, ZDBF2, CSK, COL24A1, OPALIN, DTD1, GPRC5B, SUCLG1, MPP2, DNTTIP2, APLP1, ENSG00000267228, PLPP4, JAM3, PTPRO, FA2H, EXOC4, EIF1AX, HYDIN, NELFA, GTF3C6, ARHGAP19, R3HCC1L, EPHX2,
LHX4, PCDHGB1, YBEY, SFXN3, JDP2, MAP2, RMP24, H4C9, USP45, PNRC2, PCDHA13, ADAMTS6, THAP9, RPAIN, UNC5C, NCAM2, CASKIN1, PCDHGB3, XPR1, MCTS1, SPTSSB, ATP13A4, ENSG00000285238, PLXNA1, ATXN7L2,
MYO5A, ERO1B, CD2AP, HGSNAT, ARSA, ATP8B1, SCG3, JADE2, CASTOR2, ZNF25, UTS2B, IER5, SUPT4H1, MYO1B, LOXL3, TNK2, ELAPOR1, SMPD1, CLMP, TEKT1, APH1B, POU3F3, MAP4K3, CTIF, H2AC6,
SLC10A7, TAF11, TM4SF18, CNDP1, STX1A, LIG3, TGIF1, C11orf68, CA8, MRPL15, LPIN1, GMPPA, GRM7, OLIG1, ABCB10, CHMP7, YTHDF2, BRINP2, WWOX, AP4B1, RMI1, KCND2, SLC41A1, MYH7, CSPG4,
B4GALT1, B4GALT4, ZNF263, CAPN9, ENSG00000285932, CABLES2, PMF1-BGLAP, NDRG2, MTSS1, PLIN3, PCDH18, KIAA1217, RPAP3, KLF8, TRAF5, TM9SF1, CFAP46, SYT11, RFC5, GREM1, SLCO2A1, C14orf119, ART3, ABCG1, TLCD3A,
FITM1, PLP1, CDSN, NEFM, PLCXD3, ST3GAL5, GJD4, CNOT2, GFRA1, SH3BP5, PCDHGB4, PIK3R4, SPRY3, COL6A2, ZIC2, HSPE1-MOB4, GLDN, ENSG00000272772, AHCYL2, FAM120B, CENPO, INPP4A, FKBP5, MAGI3, GGCT,
STK36, CACNB2, MS4A6A, PDE1C, ZMYND11, KRT7, CUL5, ENSG00000288640, ACSL5, LOC128092252, TCEAL1, IFT54, TBC1D9B, GDF5, DIP2A, SARS1, ANKRD26, SEMA6A, NSUN4, NCBP3, NSUN7, PCDHGA5, TSC2, ZC3H11A, C1GALT1C1,
NDUFB9, MOCS3, DLAT, CLK1, TRAFD1, GNG4, HHAT, MACO1, SCUBE1, SPECC1L-ADORA2A, SENP6, TMEM163, KCNIP4, NDN, ZNF302, RAB6C, PREX2, DYNC2LI1, GNG2, SLC20A1, KLHL6, AMIGO1, SOX2, HOPX, CACNG7,
LURAP1L, FAM53B, PGM3, SMIM3, RAB28, ADGRB1, CNR1, RIPOR2, GXYLT2, SNTG1, PARN, THBS2, ADAMTS15, SNRNP27, ALPK3, SNX6, ANKHD1, PSMC3, KCNJ3, ROR1, LAMTOR3, ENSG00000290146, PTPN21, UBA6, ENSG00000285816,
TADA2A, FOXN2, PTCHD4, BCL2L2-PABPN1, ZNRF2, DHRSX, EXOC3, MYO5C, UBE2A, GEM, MBNL3, VAT1L, PCSK9, MATR3, DRAP1, MMUT, GNB1, STRADA, MIPEP, CCDC85A, BEND7, WRNIP1, ABCA3, SNX24, ADAMTS4,
RBX1, CPT1A, NCKAP5, B3GALNT1, ZNF140, ENSG00000276087, NUDCD3, ENSG00000285837, SLC35A5, EVI2A, ATXN2L, BHLHE22, LRRN3, PRELID3B, GCLM, PDS5B, MRFAP1, PES1, XYLT1, AMFR, CDK5R1, TTLL7, NAA35, KSR2, FARSB,
PTHLH, ENSG00000213204, PPP1R3C, PPP6R1, GFM1, SORD, ATF5, TMEM231, KCND3, DECR1, ENSG00000268173, SOD2, H3C8, EFNB1, EMILIN2, ATG13, MKNK1, NECAP2, VAMP3, GP2, C1orf21, LUM, DERL2, LRRN2, PNO1,
TCEAL8, LONP1, LRRC32, PIP5K1B, ATP5MC3, SCN1A, MRPL44, MED24, MLLT10, SRXN1, ZFP64, SLC39A10, LOX, ENSG00000285304, MCHR2, MRPS18B, PTGR2, COL4A1, CWC25, SUB1, HAUS6, PCDHA1, OPRM1, PEX14, PCDH19,
RECQL, SLITRK1, LRRC7, AMACR, SSTR1, DIRAS1, NKX3-1, MON1A, KANSL2, ZNF177, GSTZ1, SRFBP1, GLRB, DUS4L-BCAP29, LETMD1, PAK3, SH3KBP1, PODXL2, DDX60L, NSFL1C, ZNF57, NOMO3, NAT16, SLC1A1, KCTD13,
MBOAT2, ENSG00000284989, C3orf70, C4B, TINAGL1, MATCAP1, CCSER2, GLIS3, CSMD1, PARPBP, LRRC3B, YEATS2, ATP2B3, EXOSC3, COG6, UNC5D, SPAST, RFTN2, ADRA2A, DUT, UBR7, CWF19L1, AKR1B1, MELK, LOC122539214,
DCPS, PWWP3A, CLCN6, CORO1B, ERG28, TUT4, ZDHHC23, LNX1, CIAO2B, POLR1G, SLC8A2, RIMBP2, CENPT, NBEAL1, GABRA5, CDH11, ECHDC1, ZHX3, RIMKLB, NEGR1, NEURL1B, MRPL1, ZCCHC7, ENSG00000255330, CHID1,
MST1R, ZNF598, PI4KA, PGAP4, FAM171A1, ALAS1, YLPM1, ROBO4, HDHD5, DUS2, UTP6, NRG3, BCAS3, ARID5B, P3R3URF-PIK3R3, SEMA5A, LDLRAD4, FGF13, DYNC1I1, TTLL12, GHDC, GRIN2B, LHFPL3, COL8A1, ST3GAL2,
EMC8, COL26A1, ARHGEF3, DHCR7, GCG, ENSG00000268614, GPATCH8, ZXDB, XKR7, FAM177A1, ABCF1, POLR2J, KLHDC9, ADAMTS9, TDRD1, ADPGK, ENSG00000285625, CCT5, SLC35D2, ENSG00000263809, ID4, NOTCH2NLC, ASPNAT, SIRAL2, ARHGAP21,
SIAE, CSTF3, JOSD2, ALDOA, TTC13, CCDC110, ERFL, TTR, FBXO38, ABHD11, CDC42EP2, REG1A, SHF, ZNF830, CYP20A1, ZNF280D, OST4, ENSG00000259171, CEP295, RETREG1, SCN9A, ENSG00000282034, RRAS, GRIA3, CTBP2,
KAT6B, ENSG00000284820, B3GALT2, NVL, SPARC, RSL1D1, SUV39H1, NINJ2, BBS5, ANO4, DIS3L2, LETM1, NCAM1, TUSC1, PSMD4, WIPF3, ENSG00000289685, FBH1, NRAP, RAB11FIP4, TSPOAP1, TACC2, CEP70, DNAJC2, KCNV1,
MORC3, SEPTIN10, ZC2HC1A, ABCC10, STXBP5L, POC5, COBLL1, RARS1, ENSG00000257065, MYLK2, NMRK1, GABRA1, GYPC, GIMAP4, MDGA2, GJB6, CLSPN, SPATA32, ENSG00000288550, IQCJ-SCHIP1, LCP2, SFXN4, SLC68A1, NDST3, OTUD7A,
MAML3, EDN1, BCAS2, KCNK10, METTL16, RHOV, MRPS23, CFAP36, ABCB9, CDK5RAP2, DTX1, ENSG00000250644, ISCU, VSTM2A, CREM, VAC14, NEFL, ZMAT5, HNRNPUL2-BSCL2, CNKSR2, PNPLA6, KCNQ3, DNAAF9, GTF2IRD1, INSIG1,
RRAGB, AS3MT, SELENOP, RPUSD3, CHST10, TBC1D10B, HINT3, UFSP1, FAM47E-STBD1, ACO1, PDXP, MTHFSD, PAQR9, DEAF1, PEAR1, NELFCD, ENSG00000289503, CC2D1B, NID1, ENSG00000286185, NOVA2, LMX1B, MAMDC2, FAM76A, ATP6V0A1,
VMP1, AP1B1, KIAA1549L, LY6K, SPHKAP, ZNF691, FAM171B, SRP54, TMED7, RASGEF1A, LSG1, NANOS1, RUFY1, FAM43A, ARHGEF26, XKR8, POLM, BCAT1, PDLIM3, BRD10, CACNA1A, TRIM54, ATP7A, SEMA3D, ERCC3,
KLHL23, ENSG00000259522, ANAPC4, BKGD, ITFG1, RNF8, HECW2, TIPRL, CTR9, UST, FAM162A, ENSG00000289791, GABRG2, ARPP21, MAFG, EDNRA, UGGT2, CKMT1B, SEMA6D, TIE1, NDUFV2, ATP2A3, PTPRB, NUCB2, CES4A,
MBIP, DENND1A, ENSG00000267618, APRT, TAF10, FAM114A1, THAP3, ZNF23, AP3M2, ARFGEF3, FAM20A, SAPCD2, INSM1, FMO2, SLC1A3, MPC1, ELAVL3, SRD5A1, ADAMTS1, NCAN, MAP1A, EID1, H1-2, NOB1, GOLGA2,
LTBP3, ELAVL4, DCHS2, TNFRSF11B, ASCL1, EIF3C, RORB, RBM8A, ARHGAP11B, SARAF, DNAJC4, TC2N, PIP4K2B, STC1, FBN3, HROB, TCEAL7, PEPD, FAM135B, SMC3, MED12, SORBS3, ENSG00000290217, RIMS1, EPHA5,
VMAC, SLC61A1, GRIA1, SCFD2, CENPC, ZNF282, PCDHGC5, CPNE6, BCDIN3D, IMPG2, UGP2, SPG11, MORN2, RYR3, PCDHB9, PLOD2, TRA2B, DLG2, ENSG00000272916, NIPAL2, WNK3, TIMP3, TRAPPC9, RIMS4, MMP2,
RDH14, USP2, ZNRF1, ARHGEF9, GATA2, PAPSS1, EPHA6, PRKN, NSMCE3, AFF2, PPP2R2D, CH25H, TARS2, ATP6V1G2-DDX39B, HDGFL3, MFSD6, CGRRF1, LPAR2, ZNF146, RGS5, REPS2, DGLUCY, CPNE4, GPR37L1, RPL7L1,
GPR39, ENSG00000290318, ALKBH1, EIF4ENIF1, A2M, FAM163B, PPM1E, LIMS2, CEMIP, CLCN4, ENSG00000281039, CDKN2B, RPGR, PAQR8, NSUN2, NECTIN2, PCM1, ZMYM3, ENSG00000258529, DSCC1, GLYR1, ALDH6A1, SSBP2, DCUN1D5, RNF20,
RAD51, TIGD1, PLXNA2, NOL11, MOG, DRAM2, DEPDC1B, NKX6-1, LAMA4, CDH3, SNRPN, TRIM59-IFT80, DNAJB12, PITPNB, KAZN, MMP24, RTEL1-TNFRSF6B, TXNRD3, WDR91, TMEM278, FOLH1, GALNT1, PEBP1, CCDC80, SCGN,
THEM6, HDAC6, CMTM7, PPP1R3E, TIAM1, PIANP, GPR65, HYAL3, NTNG1, ASMTL, L2HGDH, PLXNA4, HERPUD2, SV2B, PABPN1, ST8SIA3, HAMP, IFT81, ATXN7, ARHGAP10, MRPL21, NCALD, FANCA, SCD5, IDH3G,
RAB4B-EGLN2, NEMF, TNFRSF10D, ENSG00000258311, DDX60, CDON, HOXB13, TMEM243, CEBPD, ATP6V1H, CALM3, MAGT1, LHPP, HSPA4, SLC25A26, PCYOX1L, CMAS, MMP16, OSBPL2, EMP2, SRSF12, SEMA4C, CGGBP1, PABPC5, SLC44A2,
ZNF438, LYPLA1, IGSF9B, MN1, NLGN3, TIPE3, ANKZF1, FANCI, TIMCC, ENSG00000283189, CC2D2A, CRTC1, CCNC, THOC1, DNAJC8, PREB, DENND2B, SPSB3, MYOM3, IFRD1, HDAC4, SORCS1, COL4A5, MRGBP, MGAT4C,
DYM, OLFM3, APCDD1, UBR2, ANK3, ERCC6, GABRQ, SERPINE2, PGR, ARB2A, PARP12, SUGP1, HTD2, SLC17A5, VANGL2, ATF4, AK9, DLG3, SELENOT, VWC2, RMND1, PPP5C, ACOT7, GALNT9, ARHGEF39,
ABI3BP, PGBD1, ENSG00000285953, ARL6, TMEM271, PAPPA, QRSL1, ZNF304, MRPS17, UBXN2B, ROMO1, CTXN3, MAU2, SH3BP1, ITGA1, ADAM11, CSF1R, MAP3K6, SGSM2, DAPK1, FLII, ZNF521, RPH3AL, NCS1, AJAP1,
GLB1L, SCRN3, DENR, SOX1, UQCRC2, TMEM116, NLGN1, CUL1, PCDHGB2, SLC25A30, TMEM161B, TMEM276, ADAMTS19, SORBS2, SLC9A8, NECAB1, TMEM225B, PPP2CB, EMC2, DHX35, AGBL4, RTRAF, PPWD1, ORC3, PCOLCE,
AKAP8, CEP85L, PCDH20, ZNF528, NHSL2, PMPCB, GALNT18, NAT14, BYSL, ETV3, NR4A1, ILF2, SMDT1, CFAP206, ZNF385B, NCK1, B3GAT3, MYBL2, TGFB3, NUP93, PIK3R1, C6orf89, LOC128031832, CCNYL1, PIGK,
WNT7A, ATCAY, TRO, GAMT, PTPRM, ACAP2, DNER, CFAP68, CENATAC, NCAPG, DDX42, CPLX2, WNT2B, IRF2BPL, GRM3, SCN3A, MRAS, IFT25, GALNT2, MAGEH1, SMARCE1, SMYD3, ANKRD42, SLC9A3, FOXQ1,
SLC6A11, WDR44, ELOVL7, PACSIN1, UBL3, PSMD2, ZNF765, COL25A1, ABLIM1, MVD, PIP4P2, EVC, COG7, ICAM1, SLC43A3, DHTKD1, GNAZ, HSD3B7, ATP9B, NEMP1, HECW1, BCAS1, SRSF4, AVIL, GMNN,
SVEP1, IDS, RNF144A, UBE2L3, TRIAP1, TRAF1, GRHL2, HARS2, SYTL4, ZNF740, SRGAP3, DHX57, SLC25A40, GLUL, GAS1, ATP1A3, ADGRF5, PAQR5, VPS50, SSU72, REEP4, FOXF2, OPRD1, TENM3, SLC39A13,
MRE11, RNF208, GAL3ST4, ADRB1, TFEB, ABTB2, DAD1, SSTR2, HMCN1, MED20, TSSK6, ZNF276, ENSG00000289695, GRAMD2B, ENSG00000258653, TLR3, AVPR1A, CPA2, PAQR3, NEIL1, SRSF5, ANKRD44, ENSG00000258864, WASHC2C, SLITRK5,
NYAP2, CAP2, CTAGE8, FGFRL1, SLIT1, COQ7, GPR75, FOXO1, CACYBP, DCX, RGMA, TTC28, FOLR1, FBXO42, PPP2R2C, POM121, PIGV, ENSG00000288684, FRMPD1, TTN, CA2, MAN2A1, ANAPC1, VASH1, ANGPTL4,
IMPACT, CLASP1, SLC45A3, AGA, ENSG00000283761, H2BC10, MICAL1, ZNF175, AATF, C8orf44-SGK3, MTFMT, MOV10, SYNPR, RCAN1, KIF26B, SPRR1B, ARHGAP8, ZNF441, IPO13, EPB41, GLUD1, IGFBPL1, CD36, NLGN4X, ZDHHC1,
RSC1A1, MTMR10, SPRN, ENSG00000286905, H3C2, VPS36, FGF14, NOD1, SPATS2, ALOX5AP, SLC7A14, COIL, SORBS1, ZC3HAV1, ANKRD6, ENSG00000268643, UNC80, SUPT6H, ENPP1, MRPL30, GOT1, NADSYN1, UTP25, RBPMS, SPTBN2,
SLC2A12, ALG12, DERA, VAMP1, PLD1, YAF2, DOP1A, EHHADH, PLG, NTAN1, CAT, EPHA3, DENND2A, KDM3A, DAAM1, MAST4, TEX15, MARCHF1, ZNF587B, LAMA3, ANKRD10, ZNF382, BTBD8, F13A1, RRP7A,
TJP3, MAFF, TRPM6, FKBP14, KYAT1, POGLUT1, IRGQ, PRKAR1B, TMX1, EXOC1, ENSG00000285708, ERICH3, APOL2, ENSG00000267561, PLAAT3, SNPH, NRDC, ENSG00000284057, MANEAL, YEATS4, TRPV6, ENSG00000249773, NDUFA1, RAB33B, TOX2,
PTGFR, DGUOK, LINGO2, SHB, PPAT, DDX3Y, TTC32, POLG, ENSG00000268400, TARBP1, TEX14, NSUN6, ZNF365, KIAA0930, PLA2G7, SAP130, GNAO1, FXYD6, CEP170, DSTN, MSH3, ARNT, DNAJA1, ERCC8, SS18L1,
PIAS1, CCS, PDIA5, RCC2, KCNG3, HSPD1, CHMP4B, FAXC, IFT22, SNURF, MDFIC, MYO6, TTC39A, ABHD12, MOBP, FLT4, RAPGEFL1, MCM6, EMC1, ZNF160, CTNNBIP1, CMBL, CCDC167, GRM1, FAM107B
